Organism: Homo sapiens
Source: Enrichr library Virus-Host PPI P-HIPSTer 2020
Set type: human proteins that interact, or are predicted to interact, with a virus or viral protein
Resource: http://phipster.org/

Genes (172):
ADAMTSL1, ADGRA3, ADRB2, ALPK2, ALPK3, APP, ARHGEF4, ATM, B2M, BAG3, BARD1, BRCA1, BSG, BTN3A2, BTNL10P, CADM2, CADM3, CD200R1, CD200R1L, CD300C, CD300LG, CD4, CD84, CD8A, CDK2,
CEACAM16, CEACAM18, CEACAM21, CHL1, CLMP, CNTN4, CNTN5, CRTAM, CSNK2A1, CTNNB1, DCC, DIAPH1, DTX3, DYNLL1, ECT2, EGFR, ELAVL1, EP300, ESAM, ESR1, EZR, FASLG, FCRLA, FGFR4, FGFRL1,
FLNA, FLNB, FLNC, FLT1, FMNL1, FN1, GPA33, GRB2, HAVCR1, HEPACAM, HMCN1, HMCN2, HSPG2, ICOS, IGDCC3, IGFBP7, IGLON5, IGSF11, IGSF21, IGSF5, IGSF8, IL18BP, IL1RAPL1, IL1RAPL2, IL40,
ITGA4, ITGB1, JAM3, KALRN, KAZALD1, KIR2DL1, KIR2DL2, KIR3DS1, LIG4, LILRB1, LILRB2, LILRB5, LRFN4, LRRC24, LSAMP, MFAP3, MFAP3L, MPZ, MPZL2, MSN, MUSK, MXRA8, MYBPC2, MYBPC3, MYBPHL,
MYLK, MYOM1, MYOT, MYPN, NBN, NCR2, NEXN, NPM1, NPTN, NRG2, OBSL1, PALLD, PAPLN, PARP1, PARP4, PAXIP1, PDGFRB, PDGFRL, PFAS, PLXNA3, PSG11, PSG2, PSMD4, PTPRD, PTPRF,
PXDN, PXDNL, RAD23B, RAPH1, RFC1, ROBO2, ROR2, SIGLEC6, SIGLEC8, SIGLECL1, SIRPB2, SIRT1, SLAMF6, SLAMF7, SMAD3, SPEG, SQSTM1, SRC, SRPK2, STAT1, STAT3, SUMO1, SUMO2, TIE1, TMIGD1,
TP53, TRA, TRB, TRBC2, TREM2, TREML4, TRGV3, TTN, UBC, UBD, UNC5A, UNC5C, VARS1, VCAM1, VCPIP1, VSIG10, VSIG2, VSIG8, VSTM2B, VSTM2L, VSTM5, XRCC1

Gene set: Human adenovirus D8 45.5kDa protein (gene: E3)
